# regulation of vascular endothelial growth factor production (GO:0010574)

Organism: Rattus norvegicus
Source: miEAA, GO Annotations indirect mature

microRNAs (8):
rno-miR-100-5p, rno-miR-190a-5p, rno-miR-223-3p, rno-miR-27b-3p, rno-miR-30a-3p, rno-miR-383-5p, rno-miR-99a-5p, rno-miR-99b-5p
